Organism: Gallus gallus
Source: Gene Ontology annotations
Aspect: molecular function
Evidence codes: IBA biological aspect of ancestor; IEA electronic annotation; ISS sequence or structural similarity; TAS traceable author statement

Genes annotated directly (11):
- SIRT4 (sirtuin 4): enables, IBA
- MIER1 (MIER1 transcriptional regulator): contributes to, IEA
- HDAC1: enables, TAS PMID:12711221; IEA; ISS; IBA
- HDAC2: enables, TAS PMID:12711221; IEA; IBA; ISS
- SUDS3 (SDS3 homolog, SIN3A corepressor complex component): contributes to, IEA
- HDAC7: enables, IEA; IBA
- HDAC8: enables, IEA; IBA
- HDAC11: enables, IEA; IBA
- HDAC3: enables, TAS PMID:12711221; IEA; IBA
- HDAC4: enables, TAS PMID:12711221; IEA; IBA
- MIER2 (MIER family member 2): contributes to, IEA

Genes annotated directly: enables, IEA (4):
- SIRT2 (sirtuin 2)
- SIRT1 (sirtuin 1)
- HDAC10
- HDAC9

Further genes annotated to more specific terms (4):
- SIRT6 (sirtuin 6)
- SIRT5 (sirtuin 5)
- PCYT2 (phosphate cytidylyltransferase 2, ethanolamine)
- SIRT3 (sirtuin 3)

GO term: histone deacetylase activity
Removal of an acetyl group from a lysine residue in a histone.
Identifier: GO:0004407
Synonyms: histone deacetylase activity (NAD-independent)
Parent terms: is a protein lysine deacetylase activity; is a histone modifying activity
Child terms with annotated genes: histone deacetylase activity, NAD-dependent (6); histone H3K deacetylase activity (3); histone H4K deacetylase activity (3); histone deacetylase activity, hydrolytic mechanism (9)
